NEDD8 activating enzyme activity
Drosophila melanogaster, Gene Ontology annotations

Catalysis of the initiation of the NEDD8 (RUB1) conjugation cascade.

Identifier: GO:0019781
Synonyms: RUB1 activating enzyme activity
Parent terms: is a ubiquitin-like modifier activating enzyme activity
Aspect: molecular function
Evidence codes: IDA direct assay; IEA electronic annotation; ISS sequence or structural similarity

Genes annotated directly (2):
- APP-BP1 (beta-Amyloid precursor protein binding protein 1): contributes to, IDA PMID:21931660; ISS; ISS PMID:16628230 | enables, IEA
- Uba3 (Ubiquitin-like activating enzyme 3): contributes to, IDA PMID:21931660 | enables, IEA
